GOBP_NON_PROTEINOGENIC_AMINO_ACID_BIOSYNTHETIC_PROCESS
Mus musculus, MSigDB 2026.2.Mm, GO biological process

non-proteinogenic amino acid biosynthetic process

Exact source: GO:0170043

Members (13):
Gad1 Aldh18a1 Atp2b4 Gad2 Dpyd Dao Dpys Gabrb3 Upb1 Abat Cad Otc Srr
